Relations of Homo sapiens CXCL3 in MSigDB transcription factor motif sets, through Pathway Commons

CXCL3 has its expression controlled by HNF1A.